Gene group: Unclassified carbon-sulfur ligases (CSLIG-U)
Species: Drosophila melanogaster
Database: FlyBase gene groups
Identifier: FBgg0002152
Parent terms: subgroup of Carbon-sulfur ligases (CSLIG)

Members (1):
- Aasdh (Aminoadipate-semialdehyde dehydrogenase)
